Gene list: seizure
Species: Homo sapiens
Database: Harmonizome dataset GeneRIF Biological Term Annotations
Set type: biological term
Association: gene-biological term associations from literature-supported statements describing functions of genes
Measurement: association by literature curation

Genes (59):
- ABCB1 (ATP binding cassette subfamily B member 1)
- ABCC1 (ATP binding cassette subfamily C member 1 (ABCC1 blood group))
- ADIPOQ (adiponectin, C1Q and collagen domain containing)
- ADSL (adenylosuccinate lyase)
- ALDH7A1 (aldehyde dehydrogenase 7 family member A1)
- AP3M2 (adaptor related protein complex 3 subunit mu 2)
- APOE (apolipoprotein E)
- APP (amyloid beta precursor protein)
- ATF3 (activating transcription factor 3)
- BCL2A1 (BCL2 related protein A1)
- BRAF (B-Raf proto-oncogene, serine/threonine kinase)
- CACNA1H (calcium voltage-gated channel subunit alpha1 H)
- CDKL5 (cyclin dependent kinase like 5)
- CPA6 (carboxypeptidase A6)
- CSTB (cystatin B)
- CXCL8 (C-X-C motif chemokine ligand 8)
- GABRB2 (gamma-aminobutyric acid type A receptor subunit beta2)
- GABRB3 (gamma-aminobutyric acid type A receptor subunit beta3)
- GABRG2 (gamma-aminobutyric acid type A receptor subunit gamma2)
- GHRL (ghrelin and obestatin prepropeptide)
- GRIA1 (glutamate ionotropic receptor AMPA type subunit 1)
- GRIN1 (glutamate ionotropic receptor NMDA type subunit 1)
- GRIN2B (glutamate ionotropic receptor NMDA type subunit 2B)
- IDO1 (indoleamine 2,3-dioxygenase 1)
- IL10 (interleukin 10)
- IL18 (interleukin 18)
- IL1A (interleukin 1 alpha)
- IL1B (interleukin 1 beta)
- IL1RN (interleukin 1 receptor antagonist)
- IL4 (interleukin 4)
- IL6 (interleukin 6)
- IMPA2 (inositol monophosphatase 2)
- KCNJ10 (potassium inwardly rectifying channel subfamily J member 10)
- KCNQ2 (potassium voltage-gated channel subfamily Q member 2)
- LETM1 (leucine zipper and EF-hand containing transmembrane protein 1)
- MIR196B (microRNA 196b)
- NPY (neuropeptide Y)
- NUCB2 (nucleobindin 2)
- OTX2 (orthodenticle homeobox 2)
- PCDH19 (protocadherin 19)
- PLAT (plasminogen activator, tissue type)
- PNPO (pyridoxamine 5'-phosphate oxidase)
- PPARG (peroxisome proliferator activated receptor gamma)
- PRL (prolactin)
- SCN1A (sodium voltage-gated channel alpha subunit 1)
- SCN1B (sodium voltage-gated channel beta subunit 1)
- SCN2A (sodium voltage-gated channel alpha subunit 2)
- SCN5A (sodium voltage-gated channel alpha subunit 5)
- SCN8A (sodium voltage-gated channel alpha subunit 8)
- SCN9A (sodium voltage-gated channel alpha subunit 9)
- SLC1A2 (solute carrier family 1 member 2)
- SLC2A1 (solute carrier family 2 member 1)
- SLC6A4 (solute carrier family 6 member 4)
- TCF4 (transcription factor 4)
- TLR4 (toll like receptor 4)
- TNF (tumor necrosis factor)
- TNNI1 (troponin I1, slow skeletal type)
- UCHL1 (ubiquitin C-terminal hydrolase L1)
- VEGFA (vascular endothelial growth factor A)
